Organism: Drosophila melanogaster
Source: FlyEnrichr library GO Biological Process GeneRIF
Set type: genes linked to the term through PubMed papers that mention both

Genes (12):
Delta, apolpp, Egfr, hh, Ser, dlp, GABPI, ninaE, wg, beta4GalNAcTB, N, grk

Set: glycolipid translocation (GO:0034203)
